Set: Norovirus GII/Hu/JP/2007/GII.P21_GII.21/Kawasaki/YO284 VP1 (gene: VP1)
Species: Homo sapiens
Database: Enrichr library Virus-Host PPI P-HIPSTer 2020
Set type: human proteins that interact, or are predicted to interact, with a virus or viral protein
Resource: http://phipster.org/

Genes (27):
SFN, NPM1, STAT3, YWHAQ, VCAM1, SRC, YWHAH, ITGA4, LILRB2, YWHAE, ATM, AP2A1, PFAS, APP, GRB2, TERF1, EP300, YWHAB, FN1, ARHGEF4, CD8A, YWHAZ, STAT1, YWHAG, BRCA1,
CSNK2A1, TERF2
